Gene list: Atopic rhinitis
Species: Homo sapiens
Database: Enrichr library DisGeNET
Set type: genes associated with a disease
Resource: https://www.disgenet.org

Genes (9):
- BCL2 (BCL2 apoptosis regulator)
- CCL11 (C-C motif chemokine ligand 11)
- IFNG (interferon gamma)
- IL2 (interleukin 2)
- IL4 (interleukin 4)
- IL5 (interleukin 5)
- MUC5AC (mucin 5AC, oligomeric mucus/gel-forming)
- PRKG1 (protein kinase cGMP-dependent 1)
- TACR1 (tachykinin receptor 1)
